Disease: Female infertility
Species: Homo sapiens
Database: DisGeNET, all sources
UMLS: C0021361
Class: Pathologic Function

Score 0.3 or more (28):
- CYP19A1 (cytochrome P450 family 19 subfamily A member 1)
- AR (androgen receptor)
- BMAL1 (basic helix-loop-helix ARNT like 1)
- CEBPA (CCAAT enhancer binding protein alpha)
- CEBPB (CCAAT enhancer binding protein beta)
- CCN2 (cellular communication network factor 2)
- CYP17A1 (cytochrome P450 family 17 subfamily A member 1)
- DHFR (dihydrofolate reductase)
- ESR1 (estrogen receptor 1)
- ESR2 (estrogen receptor 2)
- FSHB (follicle stimulating hormone subunit beta)
- NR5A2 (nuclear receptor subfamily 5 group A member 2)
- LEP (leptin)
- LEPR (leptin receptor)
- LHB (luteinizing hormone subunit beta)
- LIF (LIF interleukin 6 family cytokine)
- MTHFR (methylenetetrahydrofolate reductase)
- PAPPA (pappalysin 1)
- MAPK1 (mitogen-activated protein kinase 1)
- MAPK3 (mitogen-activated protein kinase 3)
- PRL (prolactin)
- SMO (smoothened, frizzled class receptor)
- NR2F2 (nuclear receptor subfamily 2 group F member 2)
- TP53 (tumor protein p53)
- NR1I2 (nuclear receptor subfamily 1 group I member 2)
- CACNA2D2 (calcium voltage-gated channel auxiliary subunit alpha2delta 2)
- ADIPOR1 (adiponectin receptor 1)
- ADIPOR2 (adiponectin receptor 2)

Score 0.1 to 0.3 (9):
FOXL2 PGR ZP2 HUWE1 STAG3 PANX1 TLE6 TUBB8 CASTOR3P
